Organism: Mus musculus
Source: Enrichr library CellMarker 2024
Set type: marker genes of a cell type
Resource: http://bio-bigdata.hrbmu.edu.cn/CellMarker/

Genes (13):
- Zic4 (zinc finger protein of the cerebellum 4)
- Myo18b (myosin XVIIIb)
- Wnt8b (WNT family member 8B)
- Dapk2 (death-associated protein kinase 2)
- Ulk4 (unc-51-like kinase 4)
- Hr (Hr, lysine demethylase and nuclear receptor corepressor)
- Trappc3l (trafficking protein particle complex 3 like)
- Dab2 (disabled 2, mitogen-responsive phosphoprotein)
- Kit (Kit proto-oncogene receptor tyrosine kinase)
- Cfap206 (cilia and flagella associated protein 206)
- Slc22a3 (solute carrier family 22 (organic cation transporter), member 3)
- Zic1 (zinc finger protein of the cerebellum 1)
- Scube2 (signal peptide, CUB domain, EGF-like 2)

Gene list: Rheaume Et al.Nat Commun.34 Retina Mouse
